MCM complex
Drosophila melanogaster, Gene Ontology annotations

A hexameric protein complex required for the initiation and regulation of DNA replication.

Identifier: GO:0042555
Synonyms: mini-chromosome maintenance complex
Parent terms: is a protein-containing complex
Aspect: cellular component
Evidence codes: IBA biological aspect of ancestor; IDA direct assay; IEA electronic annotation; IPI physical interaction

Genes annotated directly (7):
- dpa (disc proliferation abnormal): part of, IDA PMID:16798881; IDA PMID:20122406; IDA PMID:21378962; IPI PMID:21378962; 2 more
- Mcm2 (Minichromosome maintenance 2): part of, IDA PMID:16798881; IDA PMID:20122406; IDA PMID:21378962; IPI PMID:21378962; 2 more
- Mcm3 (Minichromosome maintenance 3): part of, IDA PMID:16798881; IDA PMID:20122406; IDA PMID:21378962; IPI PMID:21378962; 2 more
- Mcm5 (Minichromosome maintenance 5): part of, IDA PMID:16798881; IDA PMID:20122406; IDA PMID:21378962; IPI PMID:21378962; 2 more
- Mcm6 (Minichromosome maintenance 6): part of, IDA PMID:16798881; IDA PMID:20122406; IDA PMID:21378962; IPI PMID:21378962; 2 more
- Mcm7 (Minichromosome maintenance 7): part of, IDA PMID:16798881; IDA PMID:20122406; IDA PMID:21378962; IPI PMID:21378962; 2 more
- rec (recombination-defective): part of, IBA; IEA
